Organism: Homo sapiens
Source: Probes & Drugs

Targets (4):
- CHRM1 (cholinergic receptor muscarinic 1): biochemical pActivity 8.66; cellular pActivity 5.36
- CYP3A4 (cytochrome P450 family 3 subfamily A member 4): biochemical pActivity 5.09
- CYP2C9 (cytochrome P450 family 2 subfamily C member 9): biochemical pActivity 4.91
- CHRM5 (cholinergic receptor muscarinic 5): biochemical pActivity 7.04; cellular pActivity 7.44

Compound: VU6019650
